Organism: Drosophila melanogaster
Source: Gene Ontology annotations
Aspect: biological process
Evidence codes: IMP mutant phenotype

Genes annotated directly (1):
- ITP (Ion transport peptide): involved in, IMP PMID:30138334

Further genes annotated to more specific terms (1):
Mip

GO term: regulation of eating behavior
Any process that modulates the frequency, rate or extent of eating behavior.
Identifier: GO:1903998
Synonyms: regulation of eating behaviour
Parent terms: is a regulation of feeding behavior
Regulates: regulates eating behavior
Child terms with annotated genes: negative regulation of eating behavior (1)
